Organism: Homo sapiens
Source: Enrichr library DisGeNET
Set type: genes associated with a disease
Resource: https://www.disgenet.org

Genes (14):
- CARMIL1 (capping protein regulator and myosin 1 linker 1)
- CPNE4 (copine 4)
- EPHB1 (EPH receptor B1)
- HFE (homeostatic iron regulator)
- IQCJ-SCHIP1 (IQCJ-SCHIP1 readthrough)
- LMLN (leishmanolysin like peptidase)
- MYRF (myelin regulatory factor)
- NPHP3-ACAD11 (NPHP3-ACAD11 readthrough (NMD candidate))
- RAB6B (RAB6B, member RAS oncogene family)
- SLC17A2 (solute carrier family 17 member 2)
- SLC44A4 (solute carrier family 44 member 4)
- TF (transferrin)
- TMEM108 (transmembrane protein 108)
- UBA5 (ubiquitin like modifier activating enzyme 5)

Set: Iron binding capacity total measurement
